GO term: response to fenofibrate
Species: Gallus gallus
Database: Gene Ontology annotations
Description: Any process that results in a change in state or activity of a cell or an organism (in terms of movement, secretion, enzyme production, gene expression, etc.) as a result of a fenofibrate stimulus.
Identifier: GO:1901557
Parent terms: is a response to ether; is a response to ketone
Aspect: biological process
Evidence codes: IEA electronic annotation

Genes annotated directly (1):
- ABCB1 (ATP binding cassette subfamily B member 1): involved in, IEA
